# pseudomyxoma

Organism: Homo sapiens
Source: Harmonizome dataset GeneRIF Biological Term Annotations
Set type: biological term
Association: gene-biological term associations from literature-supported statements describing functions of genes
Measurement: association by literature curation

Genes (9):
JUN, TP53, CDH1, MUC2, MCL1, REG4, CDH2, KRAS, VIM
